AT1G49010 (part 5 of 5)
Arabidopsis thaliana, AGRIS AtRegNet

DAP-seq targets, PMID 27203113, continued:
CYP71B28, CYP71B3, CYP71B32, CYP71B36, CYP71B37, CYP71B4, CYP71B5, CYP71B6, CYP71B7, CYP71B9, CYP724A1, CYP72A11, CYP72A8, CYP735A2, CYP76C1, CYP76C4, CYP76C5, CYP76C6, CYP77A6, CYP78A5, CYP78A6, CYP78A7, CYP78A8, CYP79A2, CYP79A4P,
CYP79B3, CYP79C1, CYP79C2, CYP79F1, CYP81D11, CYP81D6, CYP81D8, CYP81F4, CYP81H1, CYP82C2, CYP83A1, CYP84A4, CYP86A1, CYP86B1, CYP86C1, CYP86C2, CYP87A2, CYP89A2, CYP89A3, CYP89A6, CYP94B1, CYP94B3, CYP94C1, CYP94D1, CYP94D2,
CYP96A1, CYP96A10, CYP96A12, CYP96A13, CYP96A4, CYP96A8, CYP97A3, CYP97B3, CYS1, CYTC-1, CZF1, D27, D2HGDH, D6PKL2, DA1, DAA1, DAC, DAD1, DAD2, DAF1, DAG1, DAL1, DAR2, DAR7, DAU2,
DAW1, DAZ1, DCF, DCI1, DCL4, DCP1, DCP5-L, DD18, DDB1A, DDB1B, ddf2, DDL, DEAR2, DEG10, DEG15, DEG2, DEG3, DEG4, DEG7, DEK1, DEL2, DELTA-OAT, DER2.1, DER2.2, DES-1-LIKE,
DES1, DET1, DEX1, DFD, DFL1, DGAT3, DGD1, DGK6, DGL1, DGR2, DHNAT1, DHS, DHS2, DI21, DIC2, DIM1A, DIN10, DIN11, DIN2, DIN4, DIN9, DIP2, DIR5, DIR6, DIS1,
DIS2, DIT2.1, DiT2.2, DJ1C, DJ1F, DL1, DL1B, DL1C, DL3, DMC1, DML2, DMP7, DMR6, DMS3, DMT2, DND1, DNF, dNK, DNMT2, DOF2, DOF2.4, DOF4.3, DOF4.7, DOG1, DOGT1,
DOT2, DOT3, DOT4, DOX1, DPA4, DPB, DPBF2, DPE1, DPMS2, DREB19, DREB26, DREB2A, DRH1, DRIP2, DRM1, DRM2, DRM3, DRP3A, DRP3B, DRP4C, DRP4D, DRT112, DSEL, DSPTP1, DSS1(I),
DTX35, DUF6, DUF8, DUO3, DUR, DVL21, DWA3, DWF4, DXR, DYL1, DYW1, E1 ALPHA, E12A11, EARLI1, EB1B, EB1C, EBS, EBS3, EC1.4, ECA2, ECA3, ECA4, ECHID, ECI1, ECIP1,
ECP63, ECR1, ECS1, ECT10, ECT2, ECT5, ECT6, ECT7, ECT8, EDA10, EDA12, EDA14, EDA16, EDA18, EDA21, EDA24, EDA3, EDA30, EDA35, EDA36, EDA40, EDA6, EDA8, EDE1, EDM2,
EDR1, EDS1, EDS16, eEF-1Bb1, EFE, EFS, EGL3, EGY1, EHD1, EHD2, EID1, EIF2, EIF2 GAMMA, EIF3C, EIF3E, EIF4A-2, EIF4A1, EIF4B2, eIF6B, eIFiso4G2, EIL1, EIL3, EIN3, EIN4, EIR1,
ELC, ELF3, ELF4-L3, ELF4-L4, ELF5, ELF8, ELI3-1, ELO3, ELP, ELP1, ELP2, EMB1006, emb1027, EMB1030, emb1067, EMB1075, EMB1135, emb1138, emb1211, emb1220, EMB1241, EMB1270, EMB1303, emb1379, EMB140,
emb1417, EMB1467, emb1507, emb1579, EMB1586, EMB1674, emb1688, EMB1691, emb1703, emb1796, EMB1865, EMB1895, emb1967, EMB1968, emb1997, EMB2001, EMB2024, EMB2083, EMB2107, emb2184, EMB2247, EMB2261, EMB2279, EMB2296, emb2394,
emb2410, emb2411, EMB2423, emb2458, EMB25, EMB2654, emb2726, EMB2730, emb2737, emb2739, EMB2754, EMB2756, EMB2761, EMB2763, EMB2765, EMB2770, EMB2771, EMB2773, EMB2775, EMB2777, EMB2785, EMB2788, EMB2795, EMB2813, EMB2820,
EMB3011, EMB3012, EMB3108, EMB3111, EMB3113, EMB3114, EMB3120, EMB3137, EMB3142, EMB3143, EMB3144, EMB93, EMB976, EME1A, EME1B, EMF1, EML1, EML2, EMP1, ENDO3, ENDO4, ENDO5, ENOC, ENODL12, ENODL13,
ENODL16, ENP, ENT6, EOL2, EPC1, EPR1, ERCC1, ERD10, ERD14, ERD15, ERD3, ERD4, ERD5, ERD6, ERDL6, ERF-1, ERF1, ERF11, ERF13, ERF15, ERF3, ERF38, ERF4, ERF71, ERF73,
ERMO2, ERO1, ERS1, ESC, ESD4, ESE2, ESE3, ESK1, ESL1, ESP, ESP3, ESP4, ETC2, ETFBETA, ETO1, ETP1, ETP2, ETR1, EX1, EX2, EXGT-A3, EXL3, EXL4, EXL5, EXLB1,
EXO70A1, EXO70A2, EXO70A3, EXO70B2, EXO70D2, EXO70D3, EXO70G2, EXO70H1, EXO70H5, EXO70H8, EXP3, EXPA10, EXPA15, EXPA2, EXPA21, EXPA23, EXPA4, EXPA5, EXPA9, EXPB1, EXPB3, EXT3, EXT4, F3H, F8H,
FAAH, FAB1A, FAB1B, FAB1C, FAB1D, FAC1, FAC19, FAD3, FAD5, FAD8, FAF2, FAF4, FAH1, FAH2, FAO3, FAP1, FAR1, FAS1, FAS2, FBA1, FBA4, FBA5, FBA6, FBA7, FBD1,
FBH2, FBH4, FBP, FBR12, FBS1, FBS2, FBS3, FBS4, FC1, FD, FD1, FdC2, FDM4, FED A, FER1, FES1, FEZ, FHL, FHY1, FHY3, FIB1, FIB2, FIB4, FIE, FIM5,
FIP1[V], FIS2, FKBP12, FKBP13, FKBP15-1, FLA21, FLA7, FLD, FLDH, FLK, FLN1, FLP, FLP1, FLR1, FLS1, FLS2, FMA, FMO GS-OX1, FMO GS-OX4, FNR1, FNR2, FOA1, FOLB2, FOLB3, FOLK,
FPF1, FPS1, FQR1, FRA3, FRO1, FRO4, FRO6, FRO7, FRO8, FRS2, FRS5, FSD1, FSD2, FT, FT1, FTRA1, FTRA2, FTSH1, FTSH11, FTSH12, ftsh3, ftsh4, FU, FUM1, FUM2,
FUS3, FUS5, FUT10, FUT11, FUT12, FUT13, FUT4, FUT6, FUT8, FVE, FXG1, FY, FYD, FYPP1, FZF, FZL, FZR2, G-TMT, G1, G2484-1, G3Pp1, G4, G6PD1, G6PD2, G6PD3,
G6PD5, GA1, GA2, GA20OX1, GA20OX3, GA20OX4, GA20OX5, GA2OX2, GA2OX4, GA2OX8, GA3, GA3OX3, GAD3, GAD5, GAE5, GAE6, GAF1, GAI, GalAK, GALK, GALS3, GAMMA CA1, GAMMA CAL1, GAMMA CAL2, GAMT2,
GAPA, GAPA-2, GAPC1, GAS41, GASA6, GAT1_2.1, GATA10, GATA11, GATA12, GATA14, GATA15, GATA19, GATA20, GATA23, GATA27, GATA3, GATA4, GATA5, GATA6, GATA7, GATA9, GATB, GATL10, GATL3, GATL6,
GAUT11, GAUT2, GAUT7, GAUT9, GBF1, GBF2, GBF4, GBF6, GC1, GC2, GC4, GCD1, GCH, GCL2, GCR1, GCS1, GCT, GDAP1, GDC1, GDH1, GDI, GDI2, GDPD3, GDPD6, GDU1,
GDU2, GDU4, GDU5, GER3, GEX2, GF14 PHI, GFA2, GG1, GGP3, GGPS2, GGR, GGT2, GGT3, GH3.9, GH9A1, GH9A4, GH9B13, GH9B15, GH9B16, GH9B17, GH9B18, GH9B5, GH9C3, GHS1, GID1C,
GIK, GIL1, GIS, GIS2, GL2, GL22, GlcNAc1pUT2, GLDH, GLDP1, GLIP7, GLK2, GLL22, GLP10, GLP5, GLP7, GLR1.1, GLR2.3, GLR2.6, GLR2.9, GLTP1, GLTP2, GLTP3, GLU1, GLX2-1, GLY2,
GLY3, GLYI4, GLYI7, GLYI8, GLYR1, GLYR2, GME, GMI1, GN, GNC, GNL1, GNL2, GolS10, GolS5, GolS6, GONST1, GONST4, GORK, GP ALPHA 1, GPAT1, GPAT2, GPAT3, GPAT4, GPAT5, GPAT6,
GPAT8, GPCR, GPDHC1, GPK1, GPRI1, GPT, GPT1, GPX1, GPX4, GPX5, GPX6, GPX7, GPX8, GR1, GRF1, GRF10, GRF11, GRF13, GRF2, GRF3, GRF5, GRF6, GRF7, GRF9, GRIK1,
GRL, GRP-3, GRP23, GRP3S, GRP5, GRP7, GRV2, GrxC5, GRXS13, GS1, GS2, GSA2, GSH1, GSH2, GSL03, GSL09, GSL1, GSL10, GSL11, GSL12, GSNAP, GSR2, GSTF14, GSTF2, GSTF3,
GSTF5, GSTL3, GSTT1, GSTU10, GSTU12, GSTU14, GSTU18, GSTU19, GSTU21, GSTU27, GSTU5, GSTU8, GSTZ1, GT-1, GT13, GT18, GT2, GTE2, GTE4, GTE8, GTG1, GTG2, GTR1, GTR2, GulLO2,
GulLO3, GulLO6, GUN1, GUN5, GUS1, GUS2, GUS3, GUT15, GXM3, GXMT1, GYRB1, GYRB2, GYRB3, HA4, HA8, HAB1, HAB2, HAC1, HAF2, HAG1, HAI2, HAI3, HAK5, HAL3A, HAM1,
HAM2, HAM3, HAOX1, HAOX2, HAP2, HAP8, Haspin, HAT14, HAT2, HAT3, HAT3.1, HAT9, HB-1, HB-12, HB-2, HB-7, HB-8, HB1, HB16, HB17, HB18, HB21, HB22, HB23, HB25,
HB26, HB30, HB31, HB32, HB33, HB34, HB40, HB5, HB51, HB52, HB53, HB6, HBI1, HBT, HCAR, HCC1, HCC2, HCD1, HCF136, HCF152, HCF153, HCF164, HCF173, HCF244, HCS1,
HCS2, HD2B, HD2C, HDA18, HDA6, HDA7, HDA9, HDG1, HDG11, HDG3, HDG4, HDG8, HDG9, HDS, HDT4, HEI10, HEMA3, HEMC, HEMD, HEME1, HEME2, HERK1, HEXO3, HFR1, HGL1,
HHP1, HHP2, HHP3, HINT 2, HINT3, HINT4, HIP1, HIPL2, HIPP20, HIPP21, HIPP22, HIR1, HIS1-3, HISN5B, HIT1, HK1, HK2, HK5, HKL1, HKT1, HL, HLECRK, HMA1, HMA2, HMA3,
HMA5, HMG, HMG1, HMGB5, HMGB6, HMGS, HMT2, HMT3, HO2, HO4, HOL1, Hop1, Hop2, HOS1, HOT5, HPL1, HPR, HPT1, HR3, HR4, HS1, HSBP, HSC70-1, HSD3, HSF1,
HSFA1E, HSFA2, HSFA6A, HSFA6B, HSFB2A, HSFB3, HSFB4, HSI2, HSL1, HSL2, HSP60, HSP60-3A, Hsp89.1, HSPRO2, HT1, HTA13, HTA6, HTA7, HTB9, HTH, HTR11, HUA1, HUB1, HUB2, HVA22A,
HVA22C, HVA22D, HVA22E, HVA22G, HVT1, HWI1, HXK1, HXK2, HYD1, HYP1, HYR1, IAA1, IAA11, IAA13, IAA14, IAA16, IAA18, IAA2, IAA28, IAA29, IAA8, IAA9, IAGLU, IAMT1, IAR1,
IAR4, IBH1, IBM1, IBR1, IBR10, IBR3, IBR5, IBS1, ICDH, ICK3, ICK5, ICK6, ICL, ICME-LIKE1, ICS2, ICU2, IDA, IDD1, IDD12, IDD14, IDD2, IDD4, IDD5, IDH-VI, IDL4,
IGMT5, IGPD, IKU2, ILA, ILL3, ILL6, ILP1, ILR2, ILR3, IMPA-2, IMPA-4, IMPA-8, IMS2, IND, INDH, INT1, INT2, INT4, INV-E, IOS1, IP5PII, iPGAM1, IPK1, IPP1, IPS1,
IPT1, IPT2, IPT4, IPT5, IPT7, IQD1, IQD10, IQD13, IQD14, IQD19, iqd2, IQD24, IQD25, IQD26, IQD27, IQD28, IQD29, iqd8, IRE1-1, IRE1A, IREG2, IRT1, IRT2, IRX12, IRX14,
IRX9-L, ISA1, ISA3, ISPF, ISU2, ITN1, IVD, IWS1, J11, J3, J8, JAC1, JAG, JAL34, JAZ11, JAZ3, JAZ4, JAZ7, JMJ14, JMJ18, JMT, JR1, JRG21, KAB1, KAC2,
KAK, KAN, KAN2, KAPP, KAS III, KAT1, KAT3, KAT5, KCO2, KCO5, KCO6, KCR1, KCR2, KCS12, KCS15, KCS16, KCS4, KCS5, KCS8, KCS9, KDTA, KEA3, KEA6, KEG, KELP,
KICP-02, KINESIN-12B, KINESIN-13A, KING1, KLCR1, KLCR2, KLCR3, KNAT6, KNATM, KNU, KOM, KOR2, KRP2, KT1, KT2, KU70, KUF1, KUP10, KUP3, KUP5, KUP7, KUP9, LAC1, LAC12, LAC14,
LAC5, LACS1, LACS2, LACS4, LACS6, LAP1, LAP5, LARP1a, LARP6a, LARP6b, LARP6c, LAS1, LATE, LAZ5, LBD11, LBD13, LBD14, LBD15, LBD21, LBD25, LBD26, LBD27, LBD28, LBD29, LBD37,
LBD38, LBD39, LBD4, LBD40, LBD41, LBD5, LBD7, LBD9, LBO1, LCR10, LCR13, LCR2, LCR20, LCR21, LCR22, LCR23, LCR27, LCR29, LCR3, LCR30, LCR31, LCR34, LCR35, LCR37, LCR38,
LCR39, LCR40, LCR41, LCR42, LCR44, LCR47, LCR49, LCR50, LCR52, LCR56, LCR59, LCR60, LCR69, LCR7, LCR73, LCR76, LCR81, LCR83, LCR84, LCR86, LCR9, LCV2, LDA, LDL2, LDL3,
LEA, LecRK-I.9, LECRKA4.1, LECRKA4.2, LEJ1, LEP, LETM1, LETM2, LFY, LGT5, LGT8, LGT9, LHB1B2, LHCA1, LHCA2, LHCA3, LHCA4, LHCB2.1, LHCB2.2, LHCB3, LHCB4.1, LHCB4.2, LHCB4.3, LHCB5, LHT2,
LHY, LIG6, LigB, LIL3:1, LIN2, LINC1, LINC2, LINC3, LINC4, LIP1, LIP2, LIS, LNG2, LNO1, LOG1, LOG2, LOG4, LOG7, LOH1, LOH2, LOL1, LON1, LON2, LON3, LOS1,
LOS4, LOV1, LOX1, LOX2, LOX4, LOX5, LP1, LPAT2, LPAT5, LPD1, LpxA, LpxD1, LpxD2, LpxK, LQY1, LRL2, LRP1, LRR XI-23, LRS1, LRX1, LSD1, LSH4, LSH5, LSH6, LSH7,
LSM1A, LSM1B, LSM8, LSMT-L, LSP1, LST8-1, LSU3, LTA3, LTI78, LTO1, LTP, LTP2, LTP5, LTPG2, LUH, LUL4, LUP1, LUP2, LUP5, LURP1, LYK3, LYK4, LYK5, LYM1, LYM3,
LysoPL2, MAA3, MAB1, MAC3B, MAD1, MAF1, MAF3, MAF4, MAF5, MAG1, MAK10, MAKR3, MAM1, MAN1, MAN2, MAP18, MAP1A, MAP3KA, MAP65-1, MAP65-5, MAP65-8, MAP65-9, MAP70-1, MAP70-2, MAP70-4,
MAP70-5, MAPKKK13, MAPKKK14, MAPKKK16, MAPKKK20, MAPKKK21, MAPKKK6, MAT3, MAX2, MBD02, MBD11, MBD12, MBD6, MBD9, MBP1, MC3, MC6, MC7, MC8, MCC1, MCM2, MCM3, MCM4, MCM5, MCM8,
MCT2, MDAR6, MDO1, MEA, MEB1, MEB2, MED19A, MED31, MED32, MEE11, MEE12, MEE13, MEE14, MEE18, MEE20, MEE23, MEE25, MEE27, MEE29, MEE3, MEE31, MEE34, MEE44, MEE50, MEE51,
MEE53, MEE56, MEE57, MEE60, MEE62, MEE69, MEE8, MEE9, MEF21, MEF22, MEF3, MEI1, MEKK1, MEKK3, MEMB11, MENG, MEO, MES11, MES13, MES15, MES16, MES3, MES6, MES8, MET1,
MFDX1, MFDX2, Mfl1, MGL, MGP, MGP1, MGP2, MGP3, MGT10, MGT5, MGT6, MGT9, MHX, MIND, MINE1, MIOX1, MIOX2, MIOX4, MIOX5, MIPS1, MIR156a, MIR156c, MIR156g, MIR157a, MIR157b,
MIR157c, MIR157d, MIR159b, MIR159c, MIR160a, MIR162a, MIR163, MIR164b, MIR164c, MIR165b, MIR166a, MIR166g, MIR167a, MIR167d, MIR168a, MIR169a, MIR169b, MIR169d, MIR169e, MIR169h, MIR169k, MIR172c, MIR173, MIR319a, MIR319b,
MIR390a, MIR391, MIR394a, MIR394b, MIR395a, MIR396a, MIR396b, MIR397a, MIR399a, MIR399d, MIR399e, MIR400, MIR404, MIR405a, MIR408, MIR413, MIR414, MIR417, MIR418, MIR447a, MIR773a, MIR774a, MIR776, MIR778, MIR781a,
MIR822, MIR823, MIR825, MIR827, MIR832, MIR833a, MIR838, MIR840, MIR841a, MIR843, MIR845a, MIR845b, MIR846, MIR848, MIR852, MIR861, MIR863, MIR865, MIR867, MIR869, MIRO1, MIRO2, MIRO3, MIS12, MK,
MKK2, MKK3, MKK4, MKK5, MKK6, MKK7, MKK9, MKP1, ML1, ML3, ML4, MLH3, MLO13, MLO14, MLO15, MLO2, MLO3, MLO9, MLP-300B, MLP28, MLP31, MLP329, MLP43, MLS, MMT,
MMZ2, MNP, MO1, MOB1-like, MOM, MOR1, MOS14, MOS7, MOT1, MOT2, MP, MPK11, MPK14, MPK15, MPK16, MPK17, MPK18, MPK19, MPK20, MPK3, MPK5, MPK6, MPK7, MPL1, MPPBETA,
MRD1, MRH6, MRL7-L, MRN1, MRU1, MS2, MS5, MSH3, MSH6, MSI2, MSI3, MSL4, MSL9, MSR1, MSRA5, MSRB2, MSRB3, MSRB5, MSRB7, MSS3, MST1, MT1C, MT2A, MT3, MTA,
MTHFR1, mtHsc70-1, MTK, mtLPD1, MTM2, MTO1, MTP11, MTR4, MUB1, MUG1, MUG2, MUG6, MUG7, MUM2, MUR4, MURE, MUS81, MYA1, MYA2, MYB1, MYB10, MYB100, MYB101, MYB102, MYB104,
MYB105, MYB106, MYB108, MYB109, MYB112, MYB114, MYB115, MYB116, MYB118, MYB120, MYB121, MYB122, MYB14, MYB16, MYB19, MYB2, MYB20, MYB21, MYB22, MYB23, MYB24, MYB25, MYB26, MYB27, MYB28,
MYB3, MYB30, MYB305, MYB31, MYB32, MYB33, MYB36, MYB37, MYB39, MYB3R-3, MYB4, MYB40, MYB45, MYB47, MYB48, MYB49, MYB4R1, MYB5, MYB51, MYB52, MYB53, MYB56, MYB57, MYB59, MYB61,
MYB62, MYB63, MYB64, MYB66, MYB67, MYB68, MYB7, MYB70, MYB72, MYB73, MYB74, MYB76, MYB78, MYB79, MYB81, MYB83, MYB84, MYB85, MYB86, MYB87, MYB88, MYB92, MYB93, MYB94, MYB95,
MYBL2, MYC2, MYC4, NAC001, NAC007, NAC010, NAC012, NAC015, NAC019, NAC024, NAC025, NAC028, NAC038, NAC042, NAC044, NAC046, NAC047, NAC049, NAC050, NAC052, NAC057, NAC058, NAC060, NAC063, NAC065,
NAC066, NAC067, NAC069, NAC074, NAC075, NAC076, NAC080, NAC082, NAC085, NAC089, NAC090, NAC093, NAC095, NAC099, NAC1, NAC100, NAC101, NAC102, NAC103, NAC105, NAC13, NAC2, NAC3, NAC6, NADK1,
NADK2, NADP-ME1, NADP-ME3, NADP-ME4, NAF1, NAGK, NAI1, NAI2, NAKR3, NAM, NAMT1, NAP, NAP12, NAP1;3, NAP5, NAS1, NAS3, NAS4, NATA1, NBR1, NBS1, NCBP, NCED2, NCED3, NCED4,
NCED5, NCED9, NDA2, NdhL, NdhT, NdhU, NDL1, NDL2, NDPK2, NDPK3, NDT1, NEK1, NEK2, NEK3, NEK5, NEK6, NERD, NET1A, NET1B, NET1C, NET2D, NET4B, NF-YA10, NF-YA2, NF-YA4,
NF-YA5, NF-YA7, NF-YA8, NF-YB1, NF-YB2, NF-YB3, NF-YB8, NF-YC1, NF-YC13, NF-YC3, NF-YC4, NF-YC5, NF-YC6, NF-YC7, NF-YC9, NFD1, NFD2, NFS1, NFXL1, NFXL2, NG1, NGA1, NGA2, NGA3, NHD1,
NHL1, NHL12, NHL2, NHL3, NHL8, NHO1, NHX2, NIA2, NiaP, NIH, NIK3, NIMIN1, NIP1, NIP1;2, NIP2, NIP3;1, NIP4;1, NIP4;2, NIP5;1, NIP6;1, NIT1, NIT2, NIT3, NIT4, NLA,
NLM1, NLP7, NMD3, NOA1, NodGS, NOF1, NOP56, NOV, nPAP, NPG1, NPGR2, NPH4, NPL41, NPQ4, NPR1, NPR3, NPR4, NPSN13, NPY3, NPY5, NQR, NRAMP1, NRAMP3, NRAMP6, NRP1,
NRP2, NRPA1, NRPA2, NRPB1, NRPB2, NRPB3, NRPB4, NRPB5, NRPB6B, NRPB7, NRPC1, NRPD1A, NRPD4, NRPE7, NRS/ER, NRT1.1, NRT1.5, NRT1.7, NRT1.8, NRT1:2, NRT2.3, NS2, NSH5, NSI, NSP1,
NST-K1, NTF2A, NTL, NTMC2T5.1, NTMC2T5.2, NTMC2T6.2, NTRA, NTT, NUA, NUC-L1, NUDT10, NUDT11, NUDT17, NUDT18, NUDT20, NUDT21, NUDT24, NUDT3, NUDT5, NUDT7, NUDT8, NUDT9, NUDX13, NUDX14, NUDX15,
NUFIP, NYC1, OBE2, OBP1, OBP3, OBP4, OCP3, OCT2, OCT4, OEP16-1, OEP16-3, OEP37, OEP7, OFP14, OFP15, OFP16, OFP17, OFP18, OFP3, OFP6, OFP9, OHP2, OLEO3, OLEO4, OLI2,
OMR1, OPT3, OPT4, OPT9, ORA47, ORC3, ORC4, ORC5, ORG4, ORP1A, ORP1C, ORP2A, ORP2B, ORP3C, OS9, OSB1, OSB3, OSM34, OST1, OTLD1, OTP81, OTP85, OVA1, OVA4, OVA5,
OVA6, OVA9, OWL1, OXA1, OXA1L, OXP1, OXS2, OXS3, OZF1, OZF2, P1R1, p24beta2, P4H13, P4H5, P5CS1, P5CS2, PAA1, PAB1, PAB4, PAB8, PABN1, PAC1, PAD2, PAD3, PAE1,
PAE2, PAH1, PAH2, PAHX, PAI2, PAL3, PAL4, PANK1, PANK2, PAO1, PAO4, PAP1, PAP10, PAP12, PAP14, PAP17, PAP2, PAP24, PAP27, PAP3, PAP85, PAP9, PAPP2C, PAR1, PAR2,
PARP2, PAS1, PAS2, PAT2, PATL1, PBA1, PBB1, PBB2, PBC1, PBCP, PBP1, PBRP, PBS1, PBS3, PCAP1, PCFS4, PCK2, PCL1, PCME, PCN, PCR1, PDCB5, pde191, pde194, PDE312,
PDE320, PDE327, PDE334, PDE337, PDE338, PDE340, PDF1.2b, PDF1.2c, PDF1.3, PDF1.4, PDF1A, PDF2, PDF2.1, PDH-E1 ALPHA, PDIL2-2, PDIL2-3, PDIL5-2, PDIL5-3, PDIL5-4, PDK, PDLP3, PDLP6, PDS1, PDV1, PDX1.1,
PEN2, PEN3, PEP, PEPC1, PEPR2, PERK14, PERK15, PERK2, PERK6, PERK7, PERK8, PES1, PETC, PETE1, PEX1, PEX11A, PEX11B, PEX12, PEX19-2, PEX3-1, PEX5, PEX7, PFA-DSP1, PFA-DSP2, PFA-DSP3,
PFA-DSP4, PFD1, PFD3, PFD5, PFD6, PFI, PFK1, PFK2, PFK3, PFK5, PFK6, PFK7, PFT1, PG2, PGAZAT, PGI1, PGK, PGK1, PGL1, PGL5, PGLP2, PGM2, PGM3, PGP1, PGPS2,
PGR5, PGSIP1, PGSIP2, PGSIP3, PGSIP8, PGY2, PHB3, PHB6, PHE1, PHF1, PHO1;H1, PHO2, PHOS32, PHOS34, PHOT1, PHOT2, Phox1, Phox3, PHP, PHR1, PHS1, PHS2, PHT1;2, PHT1;3, PHT1;4,
PHT1;6, PHT1;9, PHT2;1, PHT3;3, PHT4;6, PHYA, PHYC, PHYLLO, PI, PI-4KBETA1, PI-4KBETA2, PI4K GAMMA 4, PI4K GAMMA 7, PID, PID2, PIE1, PIF3, PIF4, PIF7, PIL1, PIL5, PIL6, PIN1, PIN1AT, PIN3,
PIN4, PIN6, PIN7, PIN8, PIP, PIP1B, PIP1C, PIP2;4, PIP2A, PIP2B, PIP3, PIP5K1, PIP5K2, PIRL2, PIRL3, PIRL4, PIRL5, PIRL6, PIRL7, PIRL8, PIRL9, PIS2, PK1B, PKDM7D, PKS1,
PKS4, PKT3, PKT4, PLA2-BETA, PLAT3, PLC4, PLC5, PLC9, PLDALPHA1, PLDALPHA2, PLDBETA1, PLDDELTA, PLDGAMMA1, PLDP1, PLDP2, PLP1, PLP4, PLP6, PLPB, PLS, PLSP1, PLT1, PLT2, PM-ANT, PMAT1,
PMAT2, PMD1, PME5, PMEAMT, PMEI5, PMEPCRA, PMI15, PMM, PMS1, PMSR1, PMT1, PMT2, PMT5, PMT6, PNC2, PNG1, PnsB2, PnsB3, PnsB4, PnsB5, PnsL1, POK, POK2, POLA2, POP2,
POR, PORA, PORB, PP2-A11, PP2-A12, PP2-A13, PP2-A14, PP2-A2, PP2-A3, PP2-A8, PP2-B12, PP2-B15, PP2-B4, PP2-B5, PP2A, PP2A-1, PP2AA3, PP2C52, PP2C74, PP2CA, PP7, PPa4, PPa6, PPC1, PPC2,
PPC3, PPCK1, PPD6, PPDK, PPH, PPI1, PPI2, pPLAIIIbeta, PPR596, PPT1, PQL3, PR-1-LIKE, PR1, PRA1.C, PRA1.E, PRA1.F1, PRA1.F4, PRA1.G2, PRAF1, PRD1, PRE1, PREP1, PRF3, PRF4, PRH75,
PRHA, PRIN2, PRK, PRK2A, PRK4, PRK5, PRL, PRL1, PRMT10, PRMT11, PRMT4A, PRMT6, PRN, PROPEP5, PROT1, PRP2, PRP3, PRP40A, PRP40B, PRP40C, PRPL35, PRPS20, PRR5, PRS, PRS3,
PRSL1, PRT1, PRT6, PRX52, PRXR1, PSAD-1, PSAD-2, PSAE-1, PSAF, PSAH-1, PSAK, PSAL, PSAN, PSAT1, PSB27, PSB28, PSBO1, PSBO2, PSBP-2, PSBQ-2, PSBQA, PSBR, PSBTN, PSBW, PSBX,
PSBY, PSD, PSD2, PSD3, PSEUDOSRKA, PSF1, PSK1, PSK3, PSK4, PSK5, PSKR2, PSRP2, PSRP4, PSRP5, PSRP6, PSY1R, PTAC12, PTAC13, PTAC14, PTAC16, PTAC17, PTAC3, PTAC5, PTAC6, PTAC7,
PTEN1, PTL, PTP1, PTR2, PTR3, PTR5, PTR6, PUB12, PUB14, PUB15, PUB17, PUB18, PUB24, PUB25, PUB26, PUB54, PUB8, PUCHI, PUM11, PUM12, PUM13, PUM15, PUM16, PUM18, PUM19,
PUM23, PUM24, PUM4, PUM5, PUM7, PUM9, PUP1, PUP10, PUP18, PUP2, PUP3, PUP4, PUP5, PUP6, PUR2, PUR4, PUT2, PUT4, PUX2, PVA12, PWD, PYD1, PYD4, PYK10, PYL10,
PYL7, PYRD, QPT, QQS, QQT2, QRT1, QRT2, QRT3, QSOX1, QUL1, QUL2, QWRF2, QWRF9, RAB18, RAB6A, RAB7A, RABA1g, RABA4a, RABA4B, RABA4C, RABA4E, RABA5E, RABA6a, RABB1C, RABC2A,
RABC2b, RABE1b, RABG3A, RABG3c, RABG3E, RABH1e, RAD4, RAD50, RAD51B, RAD52-2, RALF1, RALFL12, RALFL15, RALFL18, RALFL19, RALFL22, RALFL25, RALFL29, RALFL30, RALFL32, RALFL4, RALFL5, RALFL9, RAN1, RAN3,
RAN4, RANGAP2, RAP, RAP2.1, RAP2.10, RAP2.2, RAP2.4, RAP2.6, RAP2.7, RAPTOR1, RAPTOR2, RAV1, RAV2, RBCS1A, RBCS1B, RBCS2B, RBCS3B, RbcX1, RBK1, RBK2, RBL, RBL1, RBL10, RBL12, RBL2,
RBL7, RBOH F, RBOHD, RBP1, RBP31, RBP45B, RBP47A, RBP47B, RBP47C', RBR1, RCA, RCAR1, RCD1, RCE1, RCI2A, RCK, RCN1, RCY1, RD19, RD20, RD21A, RD21B, RD28, RDM4, RE2,
RECA2, RecQl3, REF6, REM1, REN1, REP, RER1B, RFC1, RFC2, RFC3, RFL1, RFR1, RGD3, RGE1, RGF4, RGF6, RGF9, RGLG2, RGP2, RGP5, RGTB2, RGXT3, RH1, RH20, RH36,
RHA1, RHA1B, RHA3B, RHB1A, RHC1A, RHC2A, RHD1, RHD2, RHD4, RHF2A, RHM3, RHON1, RHS17, RHS6, RHS8, RIBA3, RIC10, RIC4, RIC5, RIC6, RIE1, RIK, RIN13, RIN4, RING,
RIP4, RIP5, RIPK, RK3, RKD1, RKD2, RKD4, RL2, RL3, RL4, RL5, RL6, RLK1, RLK4, RLK902, RLM3, RLP1, RLP24, RLP27, RLP29, RLP30, RLP31, RLP37, RLP4, RLP44,
RLP5, RLP51, RLP55, RLP56, RMA1, RMA2, RMA3, RMF, RMI1, RMV1, RNEE/G, RNL, RNR1, RNR2A, RNS1, RNS2, ROC1, ROC2, ROC3, ROC7, ROD1, ROF1, ROH1, ROP2, ROPGAP3,
ROPGEF10, ROPGEF5, ROPGEF7, ROXY1, ROXY2, RP1, RP2, RPA2, RPA32B, RPB5C, RPB5D, RPB5E, RPC14, RPE, RPF2, RPI2, RPK1, RPK2, RPL, RPL12-A, RPL12-B, RPL15, RPL16A, RPL18AA, RPL24,
RPL24A, RPL4, RPL5B, RPN13, RPN1B, RPN5B, RPP27, RPP4, RPP5, RPP8, rps15ae, RPS17, RPS18C, RPS19, RPS5B, RPS6, RPS9, RPT2, RPT2a, RR10, RR12, RR14, RR16, RR17, RR19,
RR20, RR21, RR22, RR24, RR3, RR5, RRA2, RRG, RRS1, RRTF1, RS2Z33, RS41, RSH1, RSH2, RSH3, RSL1, RSL2, RSU1, RSY3, RTE1, RTFL10, RTFL11, RTFL12, RTFL14, RTFL16,
RTFL17, RTFL2, RTFL21, RTFL7, RTFL8, RTFL9, RTL1, RTM2, RTNLB3, RUG3, RUL1, RUP1, RUP2, RUS1, RUS2, RUS4, RUS5, RUS6, RVE1, RVE2, RWA4, SAB, SAC3A, SAC3B, SAC3C,
SAC51, SAC9, SAD2, SADHU1-2, SADHU3-1, SADHU4-1, SADHU5-2, SADHU8-1, SADHU9-1, SAE2, SAG18, SAG21, SAG29, SAHH2, SAM-2, SAMC2, SAMTL, SAP, SAP130a, SAP18, SAP7, SAR1, SAR2, SARD1, SARK,
SAT32, SAUR21, SAUR26, SAUR36, SAUR9, SBE2.1, SBH2, SBI1, SBP1, SBP3, SBPASE, SBT1.3, SBT3.5, SBT5.4, SBTI1.1, SC3, SCAMP2, SCAMP3, SCAR2, SCC3, SCD1, SCI1, SCL1, SCL13, SCL14,
SCL21, SCL30A, SCL5, SCL8, SCO1, SCO2, SCO3, scpl10, SCPL11, SCPL12, SCPL13, scpl2, SCPL27, scpl28, scpl29, scpl3, scpl30, scpl31, SCPL32, scpl40, scpl44, SCPL45, scpl46, SCPL7, SCPL9,
SCR, SCRL12, SCRL14, SCRL15, SCRL16, SCRL18, SCRL21, SCRL23, SCRL24, SCRL28, SCRL3, SCRL5, SCRL7, SCRL8, SCRL9, SCRM2, SCY1, SD2-5, SDC, SDE3, SDF2, SDG16, SDG2, SDG20, SDG25,
SDG29, SDG35, SDG37, SDG38, SDH2-2, SDH4, SDH7, SDH8, SDHAF2, SDP1-LIKE, SDT, SEC, SEC14, SEC15B, SEC1A, SEC1B, SEC5A, SEC5B, SECE1, SEH, SEN1, SEOR1, SEP2, SEP3, SEP4,
SERAT2;1, SERK4, SERK5, SERPIN1, SESA1, SESA2, SESA4, SESA5, SEU, SEX1, SFP1, SFP2, SFR2, SGA2, SGF29a, SGP2, SGR5, SGR9, SGS3, SGT, SGT1A, SGT1B, SHA, SHH2, SHM2,
SHM4, SHM7, SHOC1, SHOT1, SHP1, SHW1, SHY2, SIG2, SIG4, SIK1, SIM, SIP1, SIP1;2, SIP2, SIR, SIS3, SIZ1, SK 11, SK13, SK18, SK2, SK3, SK32, SK41, SK42,
SKIP1, SKIP16, SKIP2, SKIP4, SKOR, SKP1, SKP2A, SKP2B, sks12, sks16, sks17, sks18, sks4, sks5, SKS6, sks7, sks8, SKU5, SLAH3, SLD1, SLK1, SLK3, SLO2, SLOMO, SLP2,
SLT1, SLY2, smB, SMC3, SMC5, SmD3, SMG7, SMP1, SMP2, SMT2, SMU2, SMZ, SNAP30, SNAP33, SNC1, SNF7.2, SNG1, SNL2, SNL3, SNL4, SNM1, SNOR105, SNRK2-8, SNRK2.1, SNRK2.10,
SNRK2.5, SNRK2.9, SNRNP-G, SNX1, SNX2a, SNX2b, SOB3, SOB5, SOBER1, SOBIR1, SOG1, SOS2, SOS3, SOS4, SOT16, SOT17, SOT18, SOUL-1, SP1L3, SP1L4, SPA2, SPD1, SPDS2, SPDS3, SPK1,
SPL11, SPL12, SPL14, SPL15, SPL4, SPP, SPP1, SPPL2, SPPL5, SPR1, SPS2F, SPT, SPX1, SPX4, SPY, SQE6, SQP2, SQS2, SR, SR1, SR30, SRC2, SRF2, SRF3, SRF4,
SRF6, SRF7, SRFR1, SRO1, SRO2, SRO4, SRP2, SRP3, SRS2, SRS3, SRS4, SRS5, SRS6, SRS7, SRT1, SS2, SS3, SS4, SSI2, SSL4, SSP, SSP4, SSP4b, SSP5, SSR16,
STI, STIPL1, STL2P, STM, STOMAGEN, STOP1, STP1, STP11, STP14, STP2, STP4, STP6, STP9, STR18, STRS2, STS, STT3A, STY17, STY2, STY46, STY8, STZ, SUA, SUB1, SUC1,
SUC2, SUC6, SUC7, SUC9, SUFE2, SULTR1;1, SULTR1;2, SULTR3;1, SULTR3;4, SULTR3;5, SULTR4;1, SULTR4;2, SUMM2, SUN2, SUO, SUP, SUR1, SUS1, SUT2, SUV2, SUVH1, SUVH2, SUVH3, SUVH5, SUVH6,
SUVH7, SUVH9, SUVR4, SUVR5, SVB, SVL2, SVP, SVR7, SWAP70, SWEET1, SWEET10, SWEET11, SWEET12, SWEET14, SWEET17, SWEET3, SWEET4, SWEET8, SWEET9, SWEETIE, SWN, SWP, SYNC3, SYP112, SYP125,
SYP131, SYP132, SYP23, SYP31, SYP41, SYP43, SYP73, SYTA, SYTC, TAF11, TAF12, TAF14, TAF4B, TAF5, TAFII15, TAFII59, TAG1, TAP46, TAR1, TAR2, TAS1B, TAS3, TAS3b, TASIR-ARF, TAT7,
TBL1, TBL10, TBL11, TBL12, TBL14, TBL16, TBL18, TBL20, TBL22, TBL23, TBL25, TBL26, TBL31, TBL33, TBL34, TBL36, TBL4, TBL41, TBL42, TBL43, TBL5, TBL7, TBL8, TBP1, TCH4,
TCP-1, TCP12, TCP14, TCP15, TCP16, TCP17, TCP2, TCP5, TCP8, TCX2, TDP1, TDR1, TDT, TDX, TED4, TED7, TEJ, TEM1, TERT, TES, TET11, TET12, TET13, TET14, TET2,
TET3, TET4, TET5, TET8, TFIIIA, TFIIS, TFL2, TGA1, TGA10, TGA3, TGA6, TGA7, TGA9, TGG2, TGG3, TGH, TH7, TH8, THAS1, THFS, THI1, THIC, THM1, THY-1, THY-2,
TI1, TI2, TIC, Tic22-IV, Tic62, TIF3C2, TIFY7, TIFY8, TIL1, TIL2, TIM10, TIM13, TIM17-3, TIM44-2, TIM9, TINY2, TIP2;2, TKI1, TLL1, TLP-3, TLP1, TLP11, TLP2, TLP7, TLP8,
TLP9, TMT2, TNO1, tny, TO2, TOC1, TOC132, TOC159, TOC33, TOC75-III, TOE2, TOE3, TOM1, TOM2A, TOM3, TOM5, TOM7-2, TON1A, TOP1ALPHA, TOP3A, TOPP4, TOPP5, TOPP6, TOPP8, TOPP9,
TOR, TOR1, TOZ, TPK1, TPK4, TPL, TPP, TPP2, TPPD, TPPF, TPPH, TPPI, TPR12, TPR13, TPR16, TPR4, TPR5, TPR6, TPR7, TPS02, TPS04, TPS1, TPS10, TPS11, TPS12,
TPS5, TPS7, TPS8, TPS9, TPX1, TPX2, TRA2, TRB2, TRE1, TRFL1, TRFL10, TRFL5, TRFL7, TRFL9, TRM10, TRM11, TRM12, TRM13, TRM17, TRM18, TRM19, TRM21, TRM25, TRM26, TRM27,
TRM3, TRM30, TRM8, TRM82, TRM9, TRN1, TRN2, TRO, TRP1, TRS120, TRX3, TRXF1, TRXF2, TRZ4, TSA1, TSB1, TSBtype2, TSD2, TSK, TT10, TT12, TT2, TT4, TT5, TTA1,
TTA2, TTG1, TTL2, TTL3, TTL4, TTN1, TTN7, TTN8, TUA3, TUA4, TUB1, TUB2, TUB5, TUB8, Tudor1, Tudor2, TUF, TWN2, TXND9, TZP, U1.5, U1A, U2.7, U2A', U6-29,
UAP56b, UBC10, UBC13, UBC14, UBC16, UBC17, UBC19, UBC2, UBC20, UBC23, UBC27, UBC28, UBC36, UBC4, UBC5, UBC6, UBC7, UBC8, UBP1, UBP10, UBP11, UBP12, UBP13, UBP14, UBP16,
UBP17, UBP18, UBP1B, UBP2, UBP20, UBP21, UBP22, UBP26, UBP27, UBP3, UBP5, UBP6, UBP9, UBQ1, UBQ10, UBQ12, UBQ13, UBQ14, UBQ6, UCC1, UCC2, UCH1, UCH3, UCN, UCNL,
UEV1D-4, UGD2, UGE1, UGE2, UGE3, UGP1, UGP2, UGP3, UGT71B6, UGT71C4, UGT72E2, UGT72E3, UGT73B1, UGT73C2, UGT73C6, UGT73D1, UGT74B1, UGT74D1, UGT74F2, UGT75B1, UGT76C2, UGT76E2, UGT78D2, UGT80B1, UGT85A1,
UGT85A3, UGT85A5, UGT89B1, UKL2, UKL4, UKL5, ULI3, UMAMIT1, UMAMIT10, UMAMIT11, UMAMIT13, UMAMIT14, UMAMIT17, UMAMIT19, UMAMIT28, UMAMIT29, UMAMIT30, UMAMIT31, UMAMIT32, UMAMIT34, UMAMIT35, UMAMIT38, UMAMIT41, UMAMIT42, UMAMIT44,
UMAMIT46, UMAMIT7, UMAMIT8, UNE12, UNE14, UNE18, UNE2, UNE4, UNE7, UPB1, UPI, UPL1, UPL2, UPL4, UPL5, UPL6, UPS1, UPS2, URH2, USPL1, UTR1, UTR2, UTR6, UVH3, UVH6,
UVI4-LIKE, UVR8, UXS1, UXS5, VAD1, VAG2, VAMP713, VAMP714, VAMP725, VAMP727, VAMP728, VAR2, VATG3, VCL1, VCS, VDAC3, VDD, VEL1, VEL2, VEP1, VFB1, VFB2, VFB3, VHA-A, VHA-A1,
VHA-A2, VHP2;2, VIIIA, VIM1, VIN3, VIP1, VIP3, VIP4, VIP5, VLN1, VLN2, VLN3, VMA10, VND7, VPS11, VPS15, VPS2.2, VPS20.1, VPS24.1, VPS24.2, VPS25, VPS26A, VPS28-1, VPS28-2, VPS37-1,
VPS41, VPS60.1, VPS9A, VRN1, VRN5, VSR1, VSR3, WAKL5, WAKL6, WAKL7, WAT1, WAV2, WAVE2, WAVE5, WAVH1, WCRKC1, WDR5b, WEE1, WES1, WHY3, WIH1, WIH2, WIH3, WIN1, WIN2,
WIP1, WIP2, WIP4, WLIM2b, WNK1, WNK10, WNK2, WNK3, WNK4, WNK7, WNK9, WOL, WOX12, WOX2, WOX4, WOX7, WPP1, WPP2, WPP3, WR3, WRI4, WRKY13, WRKY17, WRKY18, WRKY19,
WRKY20, WRKY21, WRKY24, WRKY27, WRKY28, WRKY3, WRKY30, WRKY31, WRKY38, WRKY39, WRKY40, WRKY42, WRKY45, WRKY46, WRKY48, WRKY49, WRKY50, WRKY53, WRKY54, WRKY58, WRKY61, WRKY62, WRKY65, WRKY67, WRKY69,
WRKY70, WRKY74, WRKY75, WRKY9, WSIP2, WTF1, WTF9, WUS, XBAT31, XBCP3, XCP1, XCP2, XEG113, XERICO, XERO1, XF1, XI-I, XIA, XIE, XIF, XIG, XIJ, XIK, XK-2, XPB1,
XPO1B, XRCC2, XRCC4, XRN2, XRN3, XRN4, XSP1, XT2, XTH10, XTH11, XTH12, XTH16, XTH2, XTH21, XTH28, XTH29, XTH3, XTH30, XTH31, XTH32, XTH33, XTH4, XTH5, XTH7, XTH8,
XTR6, XW6, XXT3, XXT5, XYL1, XYL4, XYP2, YAB2, YAB3, YAB5, YAO, YDA, YLMG1-2, YLMG2, YLS7, YSL1, YSL2, YSL3, YSL4, YSL5, YSL6, YSL7, YSL8, YUC10, YUC2,
YUC3, YUC5, YUC6, YY1, ZAP1, ZAT7, ZCF125, ZCF37, ZCW7, ZEU1, ZF14, ZF2, ZFHD1, ZFN1, ZFN2, ZFN3, ZFP1, ZFP2, ZFP4, ZFP5, ZFP8, ZIF1, ZIGA4, ZIM, ZIP1,
ZIP4, ZIP5, ZIP7, ZIP8, ZPR1, ZPR3, ZPR4, ZW18, ZW2, ZW9, ZWI, ZYP1a
